# cytoplasmic translation

Organism: Homo sapiens
Source: Gene Ontology annotations
Aspect: biological process
Evidence codes: EXP inferred from experiment; IBA biological aspect of ancestor; IC inferred by curator; IDA direct assay; IEA electronic annotation; IMP mutant phenotype; NAS non-traceable author statement

The chemical reactions and pathways resulting in the formation of a protein in the cytoplasm. This is a ribosome-mediated process in which the information in messenger RNA (mRNA) is used to specify the sequence of amino acids in the protein.

Genes annotated directly (84):
- FAU (FAU ubiquitin like and ribosomal protein S30 fusion): involved in, IC PMID:23636399; NAS PMID:25901680
- FTSJ1 (FtsJ RNA 2'-O-methyltransferase 1): involved in, IMP PMID:32393790; IMP PMID:36720500; IEA
- GTPBP1 (GTP binding protein 1): involved in, IDA PMID:30108131
- RACK1 (receptor for activated C kinase 1): involved in, NAS PMID:25901680
- RPL10 (ribosomal protein L10): involved in, NAS PMID:12962325; IC PMID:23636399; NAS PMID:25901680; IMP PMID:26290468
- RPL10A (ribosomal protein L10a): involved in, IC PMID:23636399; NAS PMID:25901680; IDA PMID:25957688
- RPL11 (ribosomal protein L11): involved in, IC PMID:23636399; NAS PMID:25901680; IDA PMID:25957688; IEA
- RPL12 (ribosomal protein L12): involved in, IC PMID:23636399; NAS PMID:25901680; IEA
- RPL13 (ribosomal protein L13): involved in, IC PMID:23636399; NAS PMID:25901680; IEA
- RPL13A (ribosomal protein L13a): involved in, IC PMID:23636399; NAS PMID:25901680; IEA
- RPL14 (ribosomal protein L14): involved in, IC PMID:23636399; NAS PMID:25901680; IEA
- RPL15 (ribosomal protein L15): involved in, IC PMID:23636399; NAS PMID:25901680; IBA; IEA
- RPL17 (ribosomal protein L17): involved in, IC PMID:23636399; NAS PMID:25901680; IBA
- RPL18 (ribosomal protein L18): involved in, IC PMID:23636399; NAS PMID:25901680; IDA PMID:25957688; IBA; 1 more
- RPL18A (ribosomal protein L18a): involved in, IC PMID:23636399; NAS PMID:25901680; IDA PMID:25957688; IBA; 1 more
- RPL19 (ribosomal protein L19): involved in, IC PMID:23636399; NAS PMID:25901680; IDA PMID:25957688; IEA
- RPL21 (ribosomal protein L21): involved in, IC PMID:23636399; NAS PMID:25901680
- RPL22 (ribosomal protein L22): involved in, IC PMID:23636399; IBA
- RPL23 (ribosomal protein L23): involved in, IC PMID:23636399; NAS PMID:25901680; IEA
- RPL23A (ribosomal protein L23a): involved in, IC PMID:23636399; NAS PMID:25901680; IEA
- RPL24 (ribosomal protein L24): involved in, IC PMID:23636399; NAS PMID:25901680; IDA PMID:25957688; IDA PMID:32669547; 3 more
- RPL26 (ribosomal protein L26): involved in, IC PMID:23636399; IBA
- RPL27 (ribosomal protein L27): involved in, IC PMID:23636399; NAS PMID:25901680; IEA
- RPL27A (ribosomal protein L27a): involved in, IC PMID:23636399; NAS PMID:25901680
- RPL28 (ribosomal protein L28): involved in, IC PMID:23636399; NAS PMID:25901680; IEA
- RPL29 (ribosomal protein L29): involved in, IC PMID:23636399; NAS PMID:25901680; IBA
- RPL3 (ribosomal protein L3): involved in, IC PMID:23636399; NAS PMID:25901680; IEA
- RPL30 (ribosomal protein L30): involved in, IC PMID:23636399; NAS PMID:25901680; IDA PMID:25957688; IEA
- RPL31 (ribosomal protein L31): involved in, IC PMID:23636399; NAS PMID:25901680; IDA PMID:25957688; IBA; 1 more
- RPL32 (ribosomal protein L32): involved in, IC PMID:23636399; NAS PMID:25901680; IDA PMID:25957688; IEA
- RPL34 (ribosomal protein L34): involved in, IC PMID:23636399; NAS PMID:25901680; IEA
- RPL35 (ribosomal protein L35): involved in, IC PMID:23636399; NAS PMID:25901680
- RPL35A (ribosomal protein L35a): involved in, IC PMID:23636399; NAS PMID:25901680; IBA; IEA
- RPL36 (ribosomal protein L36): involved in, IC PMID:23636399; NAS PMID:25901680; IDA PMID:25957688; IBA
- RPL36A (ribosomal protein L36a): involved in, IC PMID:12962325; IC PMID:23636399; NAS PMID:25901680; IDA PMID:25957688; 1 more
- RPL37 (ribosomal protein L37): involved in, IC PMID:23636399; NAS PMID:25901680; IEA
- RPL37A (ribosomal protein L37a): involved in, IC PMID:23636399; NAS PMID:25901680
- RPL38 (ribosomal protein L38): involved in, IC PMID:23636399; NAS PMID:25901680; IDA PMID:25957688; IBA; 1 more
- RPL39 (ribosomal protein L39): involved in, IC PMID:23636399; NAS PMID:25901680; IDA PMID:25957688; IBA
- RPL3L (ribosomal protein L3 like): involved in, NAS PMID:25901680
- RPL4 (ribosomal protein L4): involved in, IC PMID:23636399; NAS PMID:25901680; IEA
- RPL41 (ribosomal protein L41): involved in, NAS PMID:25901680; IDA PMID:25957688
- RPL5 (ribosomal protein L5): involved in, IC PMID:23636399; NAS PMID:25901680
- RPL6 (ribosomal protein L6): involved in, IC PMID:23636399; NAS PMID:25901680; IDA PMID:25957688; IBA; 1 more
- RPL7 (ribosomal protein L7): involved in, IC PMID:23636399; NAS PMID:25901680
- RPL7A (ribosomal protein L7a): involved in, IC PMID:23636399; NAS PMID:25901680; IEA
- RPL8 (ribosomal protein L8): involved in, IC PMID:23636399; NAS PMID:25901680; IDA PMID:25957688; IBA; 1 more
- RPL9 (ribosomal protein L9): involved in, IC PMID:23636399; NAS PMID:25901680; IBA
- RPLP0 (ribosomal protein lateral stalk subunit P0): involved in, IC PMID:23636399; NAS PMID:25901680; IBA
- RPLP1 (ribosomal protein lateral stalk subunit P1): involved in, IC PMID:23636399; NAS PMID:25901680; IBA
- RPLP2 (ribosomal protein lateral stalk subunit P2): involved in, NAS PMID:25901680
- RPS10 (ribosomal protein S10): involved in, IC PMID:23636399; NAS PMID:25901680
- RPS11 (ribosomal protein S11): involved in, IC PMID:23636399; NAS PMID:25901680
- RPS12 (ribosomal protein S12): involved in, IC PMID:23636399; NAS PMID:25901680
- RPS13 (ribosomal protein S13): involved in, IC PMID:23636399; NAS PMID:25901680
- RPS14 (ribosomal protein S14): involved in, IC PMID:15883184; IC PMID:23636399; NAS PMID:25901680; IMP PMID:3683397; 3 more
- RPS15 (ribosomal protein S15): involved in, IC PMID:23636399; NAS PMID:25901680
- RPS15A (ribosomal protein S15a): involved in, IC PMID:23636399; NAS PMID:25901680
- RPS16 (ribosomal protein S16): involved in, IC PMID:23636399; NAS PMID:25901680
- RPS17 (ribosomal protein S17): involved in, IC PMID:23636399; NAS PMID:25901680
- RPS18 (ribosomal protein S18): involved in, IC PMID:23636399; NAS PMID:25901680
- RPS19 (ribosomal protein S19): involved in, IC PMID:23636399; NAS PMID:25901680
- RPS2 (ribosomal protein S2): involved in, IC PMID:23636399; NAS PMID:25901680
- RPS20 (ribosomal protein S20): involved in, IC PMID:23636399; NAS PMID:25901680
- RPS21 (ribosomal protein S21): involved in, IC PMID:23636399; NAS PMID:25901680; IDA PMID:25957688; IBA
- RPS23 (ribosomal protein S23): involved in, IC PMID:23636399; NAS PMID:25901680; IDA PMID:25957688
- RPS24 (ribosomal protein S24): involved in, EXP PMID:23636399; IC PMID:23636399; NAS PMID:25901680; IBA
- RPS25 (ribosomal protein S25): involved in, IC PMID:23636399; NAS PMID:25901680
- RPS26 (ribosomal protein S26): involved in, IC PMID:23636399; NAS PMID:25901680; IDA PMID:25957688
- RPS27 (ribosomal protein S27): involved in, IC PMID:23636399
- RPS27A (ribosomal protein S27a): involved in, IC PMID:23636399; NAS PMID:25901680
- RPS28 (ribosomal protein S28): involved in, IC PMID:23636399; NAS PMID:25901680; IDA PMID:25957688
- RPS29 (ribosomal protein S29): involved in, IC PMID:23636399; NAS PMID:25901680; IDA PMID:25957688; IBA
- RPS3 (ribosomal protein S3): involved in, NAS PMID:1712897; IC PMID:23636399; NAS PMID:25901680; IC PMID:8706699
- RPS3A (ribosomal protein S3A): involved in, IC PMID:23636399; NAS PMID:25901680
- RPS4X (ribosomal protein S4 X-linked): involved in, IC PMID:23636399
- RPS5 (ribosomal protein S5): involved in, IC PMID:23636399; NAS PMID:25901680
- RPS6 (ribosomal protein S6): involved in, IC PMID:23636399; NAS PMID:25901680; IDA PMID:34314702; IDA PMID:8706699
- RPS7 (ribosomal protein S7): involved in, IC PMID:23636399; NAS PMID:25901680
- RPS8 (ribosomal protein S8): involved in, IC PMID:23636399; NAS PMID:25901680; IBA
- RPS9 (ribosomal protein S9): involved in, IC PMID:15883184; IMP PMID:18420587; IC PMID:23636399; NAS PMID:25901680; 1 more
- RPSA (ribosomal protein SA): involved in, IC PMID:23636399; NAS PMID:25901680; IBA
- SARS1 (seryl-tRNA synthetase 1): involved in, IMP PMID:36041817; IBA
- UBA52 (ubiquitin A-52 residue ribosomal protein fusion product 1): involved in, IC PMID:23636399; NAS PMID:25901680; IDA PMID:39048817

Genes annotated directly: involved in, IBA (10):
- DRG1 (developmentally regulated GTP binding protein 1)
- DRG2 (developmentally regulated GTP binding protein 2)
- RPL22L1 (ribosomal protein L22 like 1)
- RPL26L1 (ribosomal protein L26 like 1)
- RPL36AL (ribosomal protein L36a like)
- RPL39L (ribosomal protein L39 like)
- RPL39P5 (ribosomal protein L39 pseudogene 5)
- RPLP0P6 (ribosomal protein lateral stalk subunit P0 pseudogene 6)
- RPSA2 (ribosomal protein SA 2)
- ZC3H15 (zinc finger CCCH-type containing 15)

Complexes and other annotated entities (3):
- 60S cytosolic large ribosomal subunit: involved in, NAS PMID:25901680
- 60S cytosolic large ribosomal subunit, striated muscle variant: involved in, NAS PMID:25901680
- 40S cytosolic small ribosomal subunit: involved in, NAS PMID:25901680

Further genes annotated to more specific terms (76):
ABCE1 ANKZF1 ASCC2 ASCC3 CDK5RAP3 CUL2 DDRGK1 DENR DHX29 EEF1D EIF2B1 EIF2B2 EIF2B3 EIF2B4 EIF2B5 EIF2D EIF2S2 EIF2S3 EIF2S3B EIF3A EIF3B EIF3C EIF3CL EIF3D EIF3E
EIF3F EIF3G EIF3H EIF3I EIF3J EIF3K EIF3L EIF3M EIF4A1 EIF4A2 EIF4E2 EIF4G1 EIF5 ELAC1 ETF1 GCN1 GIGYF2 HBS1L KLHDC10 LTN1 MCTS1 MCTS2 MIF4GD MRPL58 MTIF2
MTRES1 MTRFR NCBP1 NCBP2 NEMF NPLOC4 PELO PTRH1 RBM4 RCHY1 RNF14 RNF25 SAYSD1 SKIC2 SKIC3 SKIC8 SLBP TCF25 TRIP4 TRNT1 UFD1 UFL1 UFSP2 USP10 VCP
ZNF598

Identifier: GO:0002181
Parent terms: is a translation
Child terms with annotated genes: cytoplasmic translational elongation (40); cytoplasmic translational initiation (38); cytoplasmic translational termination (1)
